# positive regulation of locomotion (GO:0040017)

Organism: Caenorhabditis elegans
Source: WormEnrichr library Coexpression Predicted GO Biological Process 2018
Set type: genes predicted for the term from their co-expression with genes already linked to it

Genes (200):
aat-5, abts-3, ace-2, acy-1, acy-2, acy-3, aex-3, amt-3, apa-2, atgp-1, B0198.3, bug-1, C24A8.6, cab-1, camt-1, cca-1, ccb-1, cccp-1, cdk-14, cdka-1, cfi-1, cha-1, che-12, che-3, ckr-2,
clip-1, cmk-1, cpna-5, cst-2, daf-3, daf-37, daf-4, daf-5, daf-8, ddr-1, deb-1, dep-1, dgk-1, dlk-1, dop-2, dop-5, dyc-1, dyn-1, dys-1, eat-4, egl-10, egl-19, egl-2, egl-30, egl-8,
eps-8, exc-5, exc-7, F10E7.9, F21D12.3, feh-1, fmi-1, frm-3, gap-1, gar-1, gar-2, gar-3, gbb-1, gbb-2, gcy-22, glc-3, gpa-7, gpb-1, gpcp-1, grk-2, hda-4, hif-1, hlb-1, hlh-30, ida-1,
jac-1, jnk-1, jph-1, kcc-2, kin-1, kin-2, kin-29, klc-2, kpc-1, lad-2, ldb-1, lgc-39, lgc-50, lgc-56, lin-14, lin-17, lin-2, lin-59, lrch-1, lrk-1, lron-14, lrp-2, M03C11.1, madd-2, madd-4,
magi-1, mapk-15, marc-5, mca-3, mec-1, mgl-2, mgl-3, mrp-1, myrf-2, nca-2, ncx-4, nep-2, nhr-3, nkb-1, nlg-1, olrn-1, par-1, pde-1, pde-3, pde-4, pde-6, pdfr-1, pkc-1, plc-1, plx-1,
plx-2, ptl-1, ptp-3, qui-1, rab-3, rbc-1, rbf-1, rig-6, rimb-1, rpm-1, rrc-1, sad-1, scd-2, sem-4, shn-1, slo-1, slo-2, sma-9, spc-1, stn-1, sup-37, syd-1, syg-1, syg-2, tag-180,
tax-6, tbc-16, tbc-8, ten-1, tln-1, tmc-1, tom-1, tpa-1, trk-1, trp-2, tub-2, twk-17, twk-39, tyra-3, ubc-17, unc-10, unc-103, unc-104, unc-13, unc-14, unc-16, unc-18, unc-2, unc-31, unc-32,
unc-33, unc-36, unc-41, unc-43, unc-44, unc-49, unc-51, unc-53, unc-58, unc-64, unc-68, unc-7, unc-70, unc-73, unc-77, unc-79, unc-80, unc-82, unc-83, unc-9, vab-10, zag-1, zfh-2, zfp-1, zoo-1
